Organism: Homo sapiens
Source: Harmonizome dataset GeneRIF Biological Term Annotations
Set type: biological term
Association: gene-biological term associations from literature-supported statements describing functions of genes
Measurement: association by literature curation

Genes (180):
ABCA1, ABCG1, ABCG2, ACD, ADA, ADRA2A, ADRA2C, ADRB2, ADRB3, AFP, AKT2, ALYREF, ANGPT2, AOC1, ATF5, AURKA, BACE1, C1QBP, C9orf72, CA2, CACNA1S, CADM4, CALCA, CALCRL, CAPN2,
CAPS, CCKAR, CCKBR, CCL4, CCR5, CD14, CD151, CD209, CD274, CD46, CDH23, CECR7, CERT1, CFTR, CHID1, CHST4, CIRBP, CKB, CLEC5A, CRP, CTSL, CXCL12, CXCR4, CYP19A1, CYP1A1,
CYP1A2, DIO2, DMC1, DPF3, DUS2, DUX4L1, EGFR, EPHA2, ERBB2, ERBB3, ESR2, F2R, F2RL1, FBXO44, FEN1, FGA, FGF21, FIBCD1, FLNC, FOXP3, G6PC1, GADD45B, GARS1, GCH1, GDF5,
GJA1, GLRA3, GPS2, GREB1, GRK2, HBG2, HIF1A, HLA-A, HLA-DQB1, HLA-DRB1, HSD17B2, HSPE1, IFNG, IFT57, IGFBP1, IGL, IL10, IL20, IL20RA, IL20RB, INS, ITGAV, ITGB1, JAG1, KMT2A,
LCN1, MAP2K7, MASP2, MBL2, MICA, MICB, MYC, MYO7A, NBEA, NMRAL1, NONO, NPM1, NPPB, NPR2, NR1H2, NR1H3, NR3C1, NRG1, OLR1, OSBPL11, OSBPL9, PACSIN1, PCBP1, PDCL2, PDE6G,
POT1, PPIB, PRKG1, PRPS1, PSPC1, PTGDR, PTGDR2, PTRH1, RAPGEF3, RDX, RIOX1, RNF146, S100A13, S100A2, S100A7A, SDC4, SF1, SHH, SIRT1, SKP1, SLC16A10, SLC16A2, SLC2A1, SLC3A2, SLC51A,
SLC51B, SNCA, SNRPN, SNURF, SOD1, SOD2, SOS1, STAT5A, STAT5B, TERT, TGFB1, TGM3, TJP1, TLR3, TLR4, TLX2, TNF, TNFRSF21, TNFSF12, TP53, TPM1, TPX2, TREM1, TXNL4B, U2AF2,
UGDH, UHRF1, USH1C, VDAC1, WDR5

Gene list: unit
